# mir539

Organism: Homo sapiens
Source: Harmonizome dataset GeneRIF Biological Term Annotations
Set type: biological term
Association: gene-biological term associations from literature-supported statements describing functions of genes
Measurement: association by literature curation

microRNA 539. microRNAs (miRNAs) are short (20-24 nt) non-coding RNAs that are involved in post-transcriptional regulation of gene expression in multicellular organisms by affecting both the stability and translation of mRNAs. miRNAs are transcribed by RNA polymerase II as part of capped and polyadenylated primary transcripts (pri-miRNAs) that can be either protein-coding or non-coding. The primary transcript is cleaved by the Drosha ribonuclease III enzyme to produce an approximately 70-nt stem-loop precursor miRNA (pre-miRNA), which is further cleaved by the cytoplasmic Dicer ribonuclease to generate the mature miRNA and antisense miRNA star (miRNA*) products. The mature miRNA is incorporated into a RNA-induced silencing complex (RISC), which recognizes target mRNAs through imperfect base pairing with the miRNA and most commonly results in translational inhibition or destabilization of the target mRNA. The RefSeq represents the predicted microRNA stem-loop. [provided by RefSeq, Sep 2009] (NCBI Entrez Gene Database, 664612)

Genes (3):
- OGA (O-GlcNAcase)
- HLCS (holocarboxylase synthetase)
- MIR539 (microRNA 539)
